GOBP_REGULATION_OF_MUSCLE_HYPERTROPHY
Homo sapiens, MSigDB 2026.2.Hs, GO biological process

regulation of muscle hypertrophy

Exact source: GO:0014743

Members (74):
- MIR199A1 (microRNA 199a-1)
- MIR19B1 (microRNA 19b-1)
- MYMK (myomaker, myoblast fusion factor)
- ARRB2 (arrestin beta 2)
- EDN1 (endothelin 1)
- NR4A3 (nuclear receptor subfamily 4 group A member 3)
- MIR21 (microRNA 21)
- HAND2 (heart and neural crest derivatives expressed 2)
- MIR199B (microRNA 199b)
- IGFBP5 (insulin like growth factor binding protein 5)
- CTDP1 (CTD phosphatase 1)
- MEF2A (myocyte enhancer factor 2A)
- MIR19A (microRNA 19a)
- TOMM70 (translocase of outer mitochondrial membrane 70)
- TNFRSF1A (TNF receptor superfamily member 1A)
- FOXP1 (forkhead box P1)
- PARP1 (poly(ADP-ribose) polymerase 1)
- MIR208A (microRNA 208a)
- NOTCH1 (notch receptor 1)
- CERS1 (ceramide synthase 1)
- CAMK2D (calcium/calmodulin dependent protein kinase II delta)
- MRGPRD (MAS related GPR family member D)
- PAK1 (p21 (RAC1) activated kinase 1)
- MIR25 (microRNA 25)
- PDE9A (phosphodiesterase 9A)
- RGS2 (regulator of G protein signaling 2)
- SMAD3 (SMAD family member 3)
- PRKCA (protein kinase C alpha)
- STUB1 (STIP1 homology and U-box containing protein 1)
- IGF1 (insulin like growth factor 1)
- GATA5 (GATA binding protein 5)
- P2RX4 (purinergic receptor P2X 4)
- MIR34C (microRNA 34c)
- RGS4 (regulator of G protein signaling 4)
- JUND (JunD proto-oncogene, AP-1 transcription factor subunit)
- MIR214 (microRNA 214)
- TNFRSF1B (TNF receptor superfamily member 1B)
- MTPN (myotrophin)
- IL6ST (interleukin 6 cytokine family signal transducer)
- MIR133A1 (microRNA 133a-1)
- LMNA (lamin A/C)
- PPARA (peroxisome proliferator activated receptor alpha)
- CAV3 (caveolin 3)
- PPARG (peroxisome proliferator activated receptor gamma)
- TRIM63 (tripartite motif containing 63)
- TRPC3 (transient receptor potential cation channel subfamily C member 3)
- ROCK1 (Rho associated coiled-coil containing protein kinase 1)
- MIR145 (microRNA 145)
- MSTN (myostatin)
- TWF1 (twinfilin actin binding protein 1)
- MLIP (muscular LMNA interacting protein)
- ATP2B4 (ATPase plasma membrane Ca2+ transporting 4)
- MIR34B (microRNA 34b)
- LMCD1 (LIM and cysteine rich domains 1)
- FOXO1 (forkhead box O1)
- ADRA1B (adrenoceptor alpha 1B)
- ERRFI1 (ERBB receptor feedback inhibitor 1)
- AKAP6 (A-kinase anchoring protein 6)
- APLNR (apelin receptor)
- ROCK2 (Rho associated coiled-coil containing protein kinase 2)
- ADCY10 (adenylate cyclase 10)
- ACACB (acetyl-CoA carboxylase beta)
- AGT (angiotensinogen)
- GLRX3 (glutaredoxin 3)
- MIR17 (microRNA 17)
- SLC9A1 (solute carrier family 9 member A1)
- SMAD4 (SMAD family member 4)
- YY1 (YY1 transcription factor)
- G6PD (glucose-6-phosphate dehydrogenase)
- GSK3A (glycogen synthase kinase 3 alpha)
- MIR20A (microRNA 20a)
- MIR1-1 (microRNA 1-1)
- ADRA1A (adrenoceptor alpha 1A)
- BMP10 (bone morphogenetic protein 10)
